Organism: Schizosaccharomyces pombe
Source: Gene Ontology annotations
Aspect: molecular function
Evidence codes: IBA biological aspect of ancestor; IDA direct assay; IEA electronic annotation; ISS sequence or structural similarity

Genes annotated directly (5):
- fxn1 (frataxin): enables, IBA
- SPOM_SPBC1709.16C (aromatic ring-opening dioxygenase): enables, IEA
- ofd2 (2-oxoglutarate-Fe(2+) oxygenase superfamily protein Ofd2): enables, IDA PMID:21949882
- isu1 (Fe-sulfur cluster assembly protein Isu1): enables, IBA
- dph3 (diphthamide biosynthesis protein Dph3): enables, ISS

GO term: ferrous iron binding
Binding to a ferrous iron ion, Fe(II).
Identifier: GO:0008198
Parent terms: is a iron ion binding
